Organism: Homo sapiens
Source: Harmonizome dataset NURSA Protein Complexes
Set type: protein complex
Association: protein-protein complex associations by identification of protein in complex recovered using IP-MS
Measurement: protein complex by immuno-precipitation followed by mass spectrometry

Genes (323):
ACTB, ACTC1, ACTL6A, ADGRG4, ADNP, AHNAK, AHSA1, AIMP1, AIP, ANLN, ANXA2, API5, ARCN1, ARF1, ARFGAP2, ARFGAP3, ARG1, ARHGEF2, ARID2, ASAP2, ASF1A, ATG3, ATRX, BAG6, BIRC6,
C4B, CALML5, CARM1, CASP14, CAT, CCAR2, CCDC87, CCNT1, CCT3, CCT4, CCT5, CCT6A, CCT7, CCT8, CDAN1, CDK5RAP3, CDK9, CHD4, CHERP, CKAP5, CLASP1, CLASP2, CLCF1, CLTC, CNOT1,
CNOT10, CNOT12, CNOT3, CNOT9, COPZ1, CSTA, CTNND1, DAB2, DCD, DDB1, DDX17, DDX19A, DDX39A, DDX3X, DDX3Y, DDX46, DDX5, DDX52, DHX9, DIABLO, DIAPH1, DIAPH3, DLAT, DMAP1, DNAJA1,
DNM2, DRG1, DSG1, DSP, EEF1A1, EEF1A2, EEF1B2P3, EEF1G, EIF2S1, EIF4A1, EIF4A2, EIF4A3, EIF4G1, EIF4G3, EIF5B, ELAVL1, EPB41L2, EWSR1, FASN, FEN1, FGD6, FHL3, FIP1L1, FIS1, FLG,
FLG2, FLNA, FLNB, FLYWCH2, FUBP3, GAPDH, GAPVD1, GATAD2A, GATAD2B, GCN1, GTF2I, GTF3C1, GTF3C2, GTF3C4, GTF3C5, GTPBP1, H2AC8, H2AZ2, H2BC13, HBS1L, HCFC1, HDAC1, HEATR5A, HEXD, HIRA,
HNRNPA1, HNRNPAB, HNRNPF, HNRNPH2, HNRNPK, HNRNPLL, HNRNPM, HNRNPU, HPDL, HRNR, HSD17B4, HSP90AA1, HSP90AB1, HSP90B1, HSPA1A, HSPA1B, HSPA5, HSPA6, HSPA8, HSPB1, HSPD1, ILF2, INTS1, IQGAP1, JUP,
KHDRBS1, KIAA1328, KIF23, KIF2C, KIFC1, KPNB1, LAS1L, LMNA, LMO7, LRP1, LYZ, MAD1L1, MAGED2, MAP2K1, MAP2K2, MAP2K7, MARS1, MATR3, MEN1, MLH1, MRE11, MRGBP, MRPL12, MSH2, MSH6,
MTA1, MTA2, MTHFS, MTREX, NACA, NCAPD2, NCAPG, NCBP1, NCOR2, NDRG1, NFATC2IP, NONO, NOP58, NPM1, NSD3, NTHL1, NTPCR, NUDC, NUMA1, NUP107, NUP133, NUP160, OBSCN, OPLAH, OSBPL1A,
OXSR1, P4HA1, PABPC1, PALB2, PAPSS2, PARP1, PCBP1, PCBP2, PCMTD1, PDCD10, PDCD6IP, PDS5A, PDXDC1, PFKP, PHF21A, PICALM, PLOD1, PMS2, PPFIA1, PPFIA4, PRPF8, PTBP1, PTBP3, PUF60, PUM1,
RAB1B, RAB7A, RACGAP1, RAD50, RAD51AP1, RANGAP1, RARS1, RAVER1, RBM10, RBM39, RBMXL1, RCN1, RCOR1, REEP3, RFC1, RFC2, RFC3, RFC4, RFC5, RFX5, RIN3, RPL11, RPL12, RPL15, RPL18,
RPL31, RPL7, RPLP0, RPLP1, RPLP2, RPS13, RPS27A, RRM2, RRN3, RRP1B, RUVBL1, RUVBL2, RXRB, S100A7, S100A9, SASH1, SEC16A, SEPTIN2, SEPTIN7, SEPTIN9, SF3B1, SF3B3, SFPQ, SHROOM3, SMARCA4,
SMARCA5, SMARCB1, SMC2, SMC3, SPTAN1, SRP14, TANC1, TARDBP, TBL1XR1, TDRD10, THOC1, THOC2, THOC3, THOC5, THOC6, TMEM200B, TMPO, TOP2A, TRA2A, TRAFD1, TRIM21, TRIM28, TRIP13, TUBA1B, TUBA1C,
TUBA3E, TUBB, TUBB3, TUBB4B, TUBB6, U2AF2, UBA5, UBC, UBE2K, UBQLN1, USO1, VIM, VWA5A, WDFY4, WDR5, WDR82, WRNIP1, XPO1, XRCC6, ZC3HC1, ZFP91, ZMYND8, ZNF384

Gene set: BL4237 (PPP2R1A)
